# GO0018216 peptidyl arginine methylation

Organism: Homo sapiens
Source: miEAA, miRWalk GO mature

microRNAs (14):
- hsa-miR-484
- hsa-miR-32-5p
- hsa-miR-320a-3p
- hsa-miR-346
- hsa-miR-378a-5p
- hsa-miR-96-5p
- hsa-miR-30b-5p
- hsa-miR-92b-3p
- hsa-miR-10b-5p
- hsa-miR-30a-5p
- hsa-miR-330-3p
- hsa-miR-19a-3p
- hsa-miR-25-3p
- hsa-miR-877-3p
